hyperosmotic response (GO:0006972)
Rattus norvegicus, miEAA, GO Annotations indirect mature

microRNAs (1):
- rno-miR-124-3p
